coated pit
Drosophila melanogaster, FlyBase phenotype annotations (phenotypic class, or the anatomical structure affected)

Genes whose perturbation gives this phenotype (1):
- Sec5 (Secretory 5): Sec5<E13> (germ-line clone) PMID:15955846
